Organism: Gallus gallus
Source: miEAA, miRBase Seed family mature

microRNAs (2):
- gga-miR-1727
- gga-miR-449c-3p

microRNA set: AGCUGCU
